septin ring organization
Saccharomyces cerevisiae S288C, Gene Ontology annotations

Control of the formation, spatial distribution, and breakdown of the septin ring.

Identifier: GO:0031106
Synonyms: septin ring organisation
Parent terms: is a septin cytoskeleton organization
Child terms with annotated genes: septin ring assembly (18); septin ring disassembly (2); cellular bud neck septin ring organization (12)
Aspect: biological process
Evidence codes: IBA biological aspect of ancestor; IEA electronic annotation; IGI genetic interaction; IMP mutant phenotype; IPI physical interaction

Genes annotated directly (13):
- CLA4 (serine/threonine protein kinase CLA4): involved in, IMP PMID:11025657; IGI with STE20 PMID:7649470
- PCL1 (Pcl1p): involved in, IGI with PCL2 PMID:19458192; IGI with BNI4 PMID:19458192
- RGD1 (GTPase-activating protein RGD1): involved in, IBA
- CDC42 (Rho family GTPase CDC42): involved in, IMP PMID:14517318; IMP PMID:16371506
- GIC1 (Gic1p): involved in, IGI with GIC2 PMID:16371506; IPI with CDC12 PMID:16371506
- RGA1 (GTPase-activating protein RGA1): involved in, IGI with RGA2 PMID:14517318; IGI with BEM3 PMID:14517318; IBA; IEA
- BEM3 (GTPase-activating protein BEM3): involved in, IGI with RGA2 PMID:14517318; IGI with RGA1 PMID:14517318
- BUD4 (Bud4p): involved in, IMP PMID:23345395
- RGD3 (Rgd3p): involved in, IBA
- PCL2 (cyclin PCL2): involved in, IGI with BNI4 PMID:19458192; IGI with PCL1 PMID:19458192
- GIC2 (Gic2p): involved in, IGI with GIC1 PMID:16371506; IPI with CDC12 PMID:16371506
- RGA2 (GTPase-activating protein RGA2): involved in, IGI with BEM3 PMID:12455995; IGI with RGA1 PMID:14517318; IGI with BEM3 PMID:14517318; IBA; 1 more
- CDC24 (Rho family guanine nucleotide exchange factor CDC24): involved in, IMP PMID:16371506; IBA

Further genes annotated to more specific terms (23):
- ASR1 (ubiquitin-protein ligase ASR1)
- BNI5 (Bni5p)
- CBF2 (Cbf2p)
- CDC10 (septin CDC10)
- CDC11 (septin CDC11)
- CDC12 (septin CDC12)
- CDC3 (septin CDC3)
- CEP3 (Cep3p)
- CTF13 (Ctf13p)
- DMA1 (ubiquitin-conjugating protein DMA1)
- DMA2 (ubiquitin-conjugating protein DMA2)
- ELM1 (serine/threonine protein kinase ELM1)
- GIN4 (protein kinase GIN4)
- ICE2 (Ice2p)
- KCC4 (serine/threonine protein kinase)
- NAP1 (histone chaperone NAP1)
- PKC1 (protein kinase C)
- RHO1 (Rho family GTPase RHO1)
- RTS1 (protein phosphatase 2A regulatory subunit RTS1)
- SHS1 (septin SHS1)
- SKP1 (SCF ubiquitin ligase subunit SKP1)
- SPR28 (septin SPR28)
- VHS2 (Vhs2p)
